Organism: Homo sapiens
Source: Harmonizome
Protein domains predicted for gene products based on sequence similarity to known domain signatures

Cleavage/polyadenylation specificity factor subunit 5: NUDT21
Chloride intracellular channel protein 3: CLIC3
Coiled-coil domain-containing glutamate-rich protein family 1: CCER1
TLV/ENV coat polyprotein: ERV3-1, ERVFRD-1, ERVMER34-1, ERVV-1, ERVV-2, ERVW-1
Serine/threonine-protein kinase LATS1/ Warts: LATS1
Nucleoporin Nup54, alpha-helical domain: NUP54
Glyceraldehyde 3-phosphate dehydrogenase, active site: GAPDH, GAPDHS
Retinal rod rhodopsin-sensitive cGMP 3', 5'-cyclic phosphodiesterase, delta subunit: PDE6D
Uncharacterised protein family, methyltransferase, Williams-Beuren syndrome: BUD23
Mitochondrial ATP synthase subunit g, animal: ATP5MG, ATP5MGL
Inositol 1,4,5-trisphosphate receptor-interacting protein: ITPRIP
Ubiquitin carboxyl-terminal hydrolase L1: UCHL1
M-phase phosphoprotein 9: MPHOSPH9
Extracellular Endonuclease, subunit A: ENDOD1, ENDOG, ENPP1, ENPP2, ENPP3, EXOG
AMMECR1 domain: AMMECR1, AMMECR1L
FMP27, C-terminal: BLTP2
Tissue factor pathway inhibitor 2: TFPI2
Potassium channel, inwardly rectifying, Kir, N-terminal: KCNJ12, KCNJ2
Interleukin-1 receptor type I/II: IL18R1, IL1R1, IL1R2, IL1RAP, IL33R, IL36R
Serine/threonine-protein kinase Rio3: RIOK3
Coiled-coil domain-containing protein 7: CCDC7
Mitochondrial proteolipid: ATP5MJ
Glutamate 5-kinase, conserved site: ALDH18A1
THAP domain-containing protein 1: THAP1
Heat shock factor protein 2: HSF2
Purine-rich element binding protein family: PURA, PURB, PURG
ESCRT-II complex, vps25 subunit: VPS25
DNA mismatch repair protein MutS-like, N-terminal: MSH2, MSH3, MSH6
JNK/Rab-associated protein-1, N-terminal: MAPK8IP3, RILP, RILPL1, SPAG9
Coiled-coil domain-containing protein 142: CCDC142

Collection: InterPro Predicted Protein Domain Annotations
